Organism: Rattus norvegicus
Source: Gene Ontology annotations
Aspect: molecular function
Evidence codes: IDA direct assay; IMP mutant phenotype; ISO sequence orthology

Genes annotated directly (4):
- Atp2a3: enables, IDA PMID:9843705; ISO
- Myh6 (myosin heavy chain 6): enables, IMP PMID:10651160
- Atp2b2: enables, ISO
- Atp2a1: enables, IDA PMID:9843705

GO term: calcium-dependent ATPase activity
Catalysis of the reaction: ATP + H2O = ADP + phosphate. This reaction requires the presence of calcium ion (Ca2+).
Identifier: GO:0030899
Parent terms: is a ATP-dependent activity
